Set: GOBP_SHORT_CHAIN_FATTY_ACID_TRANSPORT
Species: Mus musculus
Database: MSigDB 2026.2.Mm, GO biological process
Description: short-chain fatty acid transport
Exact source: GO:0015912

Members (8):
Cd36, Slc22a19, Slc22a26, Slc22a27, Slc22a28, Slc22a29, Slc22a30, Slc5a8
